microRNA set: Pou3f2
Species: Mus musculus
Database: miEAA, TransmiR Transcription factors precursor

microRNAs (6):
mmu-mir-101c, mmu-mir-1839, mmu-mir-6941, mmu-mir-6990, mmu-mir-7082, mmu-mir-7651
